Organism: Rattus norvegicus
Source: Alliance of Genome Resources disease annotations
Evidence codes: IEA electronic annotation

Associated genes (1):
- Zic3 (Zic family zinc finger 3): implicated via orthology, IEA based on ZIC3 (Hsa)

Disease: visceral heterotaxy 1
A visceral heterotaxy that is characterized by randomization of the placement of visceral organs, including the heart, lungs, liver, spleen, and stomach and that has material basis in mutation in the ZIC3 gene on chromosome Xq26.
Identifier: DOID:0051016
Synonyms: congenital heart defects, multiple types, 1, X-Linked; dextrocardia with other cardiac malformations; Heterotaxy, Visceral, 1, X-Linked; Heterotaxy, Visceral, X-Linked; HTX1; laterality, X-linked
Parent terms: is a visceral heterotaxy; is a X-linked recessive disease; is a Congenital Heart Defects, X-Linked; is a Congenital Heart Defects, Multiple Types; is a dextrocardia
